Disease: dilated cardiomyopathy 1H
Species: Mus musculus
Database: Alliance of Genome Resources disease annotations
Description: A dilated cardiomyopathy that has material basis in variation in the chromosome region 2q14-q22.
Identifier: DOID:0110429
Synonyms: CMD1H; dilated cardiomyopathy with conduction defect
Parent terms: is a monogenic disease; is a dilated cardiomyopathy
Evidence codes: IEA electronic annotation

Associated genes (9):
- H2-Ab1 (histocompatibility 2, class II antigen A, beta 1): implicated via orthology, IEA based on HLA-DQB1 (Hsa)
- Slc25a4 (solute carrier family 25 (mitochondrial carrier, adenine nucleotide translocator), member 4): implicated via orthology, IEA based on SLC25A4 (Hsa)
- Cyp11b2 (cytochrome P450, family 11, subfamily b, polypeptide 2): implicated via orthology, IEA based on CYP11B2 (Hsa)
- Tnf (tumor necrosis factor): marker via orthology, IEA based on TNF (Hsa)
- Aifm1 (apoptosis-inducing factor, mitochondrion-associated 1): marker via orthology, IEA based on AIFM1 (Hsa)
- Adrb3 (adrenergic receptor, beta 3): implicated via orthology, IEA based on ADRB3 (Hsa)
- Trpc5 (transient receptor potential cation channel, subfamily C, member 5): marker via orthology, IEA based on TRPC5 (Hsa)
- Cyp11b1 (cytochrome P450, family 11, subfamily b, polypeptide 1): implicated via orthology, IEA based on CYP11B2 (Hsa)
- H2-Aa (histocompatibility 2, class II antigen A, alpha): implicated via orthology, IEA based on HLA-DQA1 (Hsa)
